Lewy body
Macaca mulatta, Gene Ontology annotations

Cytoplasmic, spherical inclusion commonly found in damaged neurons, and composed of abnormally phosphorylated, neurofilament proteins aggregated with ubiquitin and alpha-synuclein.

Identifier: GO:0097413
Parent terms: is a inclusion body
Child terms with annotated genes: classical Lewy body (1); Lewy body core (3); Lewy body corona (1)
Aspect: cellular component
Evidence codes: IEA electronic annotation

Genes annotated directly (1):
- GPX1 (glutathione peroxidase 1): colocalizes with, IEA

Genes annotated directly: located in, IEA (5):
- ARIH1 (ariadne RBR E3 ubiquitin protein ligase 1)
- LRRK2 (leucine rich repeat kinase 2)
- NUB1 (negative regulator of ubiquitin like proteins 1)
- SNCA (synuclein alpha)
- WSB1 (WD repeat and SOCS box containing 1)

Further genes annotated to more specific terms (3):
- ATF4 (activating transcription factor 4)
- FBXO7 (F-box protein 7)
- HERPUD1 (homocysteine inducible ER protein with ubiquitin like domain 1)
